Organism: Homo sapiens
Source: miEAA, NPInter precursor

microRNAs (1):
- hsa-mir-421

microRNA set: AC002116.8
